HP_SHORT_3RD_FINGER
Homo sapiens, MSigDB 2026.2.Hs, Human Phenotype Ontology

Short 3rd finger. Hypoplastic/small 3rd (middle) finger. [https://orcid.org/0009-0006-4530-3154]

Exact source: HP:0009461

Members (5):
- GNAS (GNAS complex locus)
- COL2A1 (collagen type II alpha 1 chain)
- ZRSR2 (zinc finger CCCH-type, RNA binding motif and serine/arginine rich 2)
- HOXA13 (homeobox A13)
- GDF5 (growth differentiation factor 5)
